Organism: Homo sapiens
Source: Harmonizome dataset Reactome Pathways 2024
Set type: pathway
Association: protein-pathway associations from curated pathways
Measurement: association by literature curation

Genes (8):
- ADPRS (ADP-ribosylserine hydrolase)
- APEX1 (apurinic/apyrimidinic endodeoxyribonuclease 1)
- FEN1 (flap structure-specific endonuclease 1)
- LIG1 (DNA ligase 1)
- PARG (poly(ADP-ribose) glycohydrolase)
- PARP1 (poly(ADP-ribose) polymerase 1)
- PARP2 (poly(ADP-ribose) polymerase 2)
- POLB (DNA polymerase beta)

Gene list: POLB-Dependent Long Patch Base Excision Repair
Link: https://reactome.org/PathwayBrowser/#/R-HSA-110362
